Gene list: TE4
Species: Homo sapiens
Database: Harmonizome dataset CCLE Cell Line Gene CNV Profiles
Description: A immortal human esophagus-derived cell line cell that has the characteristics: Human cell line derived from esophageal cancer. Highly differentiated squamous cell carcinoma.TKG0255(Deposited from Tohoku Univ.). (Cell Line Ontology, CLO_0051377)
Set type: cell line
Association: gene-cell line associations by copy number variation of gene across cell lines
Measurement: copy number variation by microarray

High copy number (1734):
GCNT3, XG, MIR2116, GTF2A2, FAM81A, MYO1E, FOXB1, BNIP2, LDHAL6B, MIR548D2, MIR548AA2, SCGB1D4, CTSG, GZMH, GZMB, CMA1, CBLN3, RIPK3, NFATC4, KHNYN, SDR39U1, NYNRIN, ADCY4, RABGGTA, LTB4R,
NOP9, CIDEB, LTB4R2, DHRS1, MAJIN, GPHA2, PPP2R5B, NAALADL1, SNX15, ARL2-SNX15, SAC3D1, ARL2, BATF2, TM7SF2, MRPL49, ZNHIT2, SYVN1, FAU, CDCA5, VPS51, ZFPL1, CATSPERH, ATG2A, CAPN1, SPDYC,
SLC22A20P, SESTD1, MIR4437, NEUROD1, PPP1R1C, ITGA4, ITPRID2, PDE1A, ANXA2, EVX2, HOXD13, SCGB1A1, AHNAK, CCDC150, LOC100130452, RASA4CP, SPDYE1, ZNF804A, LOC100506895, MIR3943, PSMA2, C7orf25, MRPL32, STK17A, COA1,
GLI3, MTCH2, LRP4, SCGB2A2, LRP4-AS1, MIR612, LTBP3, SCYL1, NEAT1, FRMD8, MALAT1, SLC25A45, TIGD3, CDC42EP2, POLA2, DPF2, SLC5A10, RAI1, PEMT, EVPLL, GID4, TOM1L2, SMCR5, SACK1G, SREBF1,
DRC3, DRG2, ATPAF2, MYO15A, MIR33B, KRT17P5, TOP3A, LLGL1, FLII, ALKBH5, SHMT1, SMCR8, MIEF2, PRPSAP2, MED9, RASD1, ZNF286B, FOXO3B, TVP23B, FBXW10, TRIM16L, COX10, CDRT15, MGC12916, IL3RA,
CSF2RA, LINC00102, ZBED1, ASMTL, DHRSX, ASMT, MIR3690, CD99, AKAP17A, P2RY8, CD99P1, CRLF2, ASMTL-AS1, SLC25A6, TBC1D26, CDRT15P2, CDRT4, TVP23C-CDRT4, TVP23C, LOC441601, LOC646813, MIR4731, TEKT3, PMP22, PTPMT1,
KBTBD4, FAM180B, NDUFS3, C1QTNF4, DDB2, NR1H3, ACP2, PACSIN3, ARFGAP2, SLC39A13, RAPSN, PSMC3, CELF1, CSTPP1, MYBPC3, MADD, SPI1, PKP1, FLJ36000, OR4X1, OR4X2, OR4S1, OR4C3, OR4B1, AGBL2,
FNBP4, NUP160, KYNU, PTPRJ, ICE2, IFT70A, IFT70B, LGALS9C, LINC00957, AEBP1, MIR4649, POLM, MYL7, DBNL, YKT6, PGAM2, POLD2, GCK, GRAP, SNORA9, SNHG15, OGDH, PURB, MYO1G, SNORA5A,
SNORA5C, SNORA5B, MIR4657, TMED4, DDX56, CAMK2B, NPC1L1, NCKAP1, C2orf66, GTF3C3, DNAJC10, FRZB, PGAP1, MOB4, HSPD1, HSPE1-MOB4, HSPE1, COQ10B, SF3B1, ZSWIM2, ZC3H15, ITGAV, FAM171B, NUP35, DUSP19,
GOLGA8B, EGLN3, CERKL, INHBA-AS1, INHBA, MRPS24, URGCP-MRPS24, URGCP, UBE2D4, POLR2J4, BLVRA, LNPK, NACAD, FASTKD4, MPHOSPH8, LINC01116, MIR1246, HOXD4, HOXD1, HOXD3, MIR10B, HAGLR, MTX2, HOXD8, HOXD9,
HOXD-AS2, HOXD12, HOXD10, HOXD11, UBE2E3, PSPC1, ATF2, MIR933, ATP5MC3, ZMYM2, OR4C13, STK17B, SLC39A10, DNAH7, OR4C12, RAMP3, ZMYM5, KRT16P2, OR5M10, TNFRSF13B, MPRIP, COPS3, PLD6, FLCN, NT5M,
FAM106C, MIR1288, SNHG29, LRRC75A, PIGL, ZNF624, ZNF287, CENPV, SNORD65, UBB, TRPV2, SNORD49B, SNORD49A, MEIS3P1, USP32P1, CCDC144A, LINC02902, LINC00525, TSPAN18, TP53I11, LOC221122, CD82, ALX4, ALKBH3, ALKBH3-AS1,
HSD17B12, ACCSL, SEC14L1P1, C11orf96, PRDM11, SYT13, CHST1, CDRT7, HS3ST3B1, PPIA, ZMIZ2, H2AZ2, EXT2, ACCS, FAM106A, CCDC144BP, COX10-DT, CDRT15P1, TBC1D28, ZNF286A, FBXW10B, TRIM16, FSIP2, SNX6, HNRNPKP3,
API5, MIR129-2, MIR670, TTC17, NKX2-8, NKX2-1, MIR4503, SFTA3, PAX9, SLC25A21-AS1, MBIP, PTCSC3, MTRNR2L1, PKD1L1-AS1, USP32P2, SATB2-AS1, MAIP1, TYW5, C2orf69, OR4C45, FTCDNL1, BRMS1L, INSM2, NFKBIA, RALGAPA1,
PSMA6, LOC100130691, MIR3128, ANKRD44, VWC2, RNY5, SEPTIN7P2, ADCY1, ZNF408, ARHGAP1, CKAP5, ATG13, SNORD67, MIR5582, CDC14C, TCAP, PNMT, STARD3, PCDH11Y, AKAP6, CCM2, HNRNPA3, NFE2L2, CLEC14A, SSTR1,
OR1L4, OR1J4, OR1B1, OR1J2, OR1J1, OR1L8, OR1L3, OR1Q1, OR1N2, OR1N1, PTGS1, OR1L1, MRRF, LHX6, RBM18, MORN5, MIR4478, FOLH1, DAB2IP, TRIM64C, KHDRBS2, OR5C1, OR1K1, OR1L6, MIR601,
CRB2, SUN3, HUS1, SNORD90, PDCL, RC3H2, ZBTB26, MIR600HG, ZBTB6, MIR600, STRBP, C7orf57, GPR21, RABGAP1, UPP1, PKD1L1, TTN, TTN-AS1, CCDC141, NDUFA8, OR5M11, OR5M1, NCOR1, ADORA2B, ZSWIM7,
TTC19, NUDCD3, IGFBP3, IGFBP1, LOC100507384, LINC02716, TNS3, RTN1, OR4N5, COCH, G2E3, SCFD1, LOC100506071, HECW1, CD19, RRN3P2, NFATC2IP, MIR4517, RABEP2, MIR624, AP4S1, STRN3, FOXA1, ASRGL1, MIEN1,
MIR4728, GRB7, IKZF3, GGTA1P, FKBP7, PJVK, PRKRA, RBM45, OSBPL6, PDE11A, CNTRL, RAB14, SATB2, MARS2, OR4A47, RFTN2, AGPS, ARHGAP5-AS1, NRP1, PLCL1, MIR3160-1, MIR3160-2, CHRM4, DGKZ, MIR4688,
MDK, CREB3L1, ZPBP, SPMIP7, PLEKHA3, SPTSSA, PRKD1, HARBI1, PGAP3, ARHGAP5, OR8H1, OR5T1, NPAS3, OR4L1, SNORD4B, SNORD4A, TLCD1, SNORD42B, SNORD42A, RPL23A, RAB34, PROCA1, HECTD1, TTLL11, TRIM51G,
TRIM49B, HECW2, ZNF182, CHST7, ZNF81, MIR4732, MIR451B, MIR451A, MIR144, ERAL1, DHRS13, FLOT2, OR5M8, OR5AP2, OR5AR1, OR9G1, OR9G9, ITGB1, F2, OR4C11, PHF21A, OR4C6, PEX16, LARGE2, FREY1,
MAPK8IP1, CRY2, SLC35C1, SPNS1, LAT, OR8K1, OR5M9, OR5M3, OR8J1, OR8K3, MIPOL1, STOM, GSN, LINC00639, TGIF2LY, GPR33, DTD2, DENND1A, IGBP1P1, FAM177A1, KIF5B, LINC00838, KRT18P55, AMBRA1, FIGNL1,
IKZF1, FAM222B, MFAP4, MAPK7, TMEM97, IFT20, SEBOX, MIR4723, VTN, VMA12, SARM1, EPN2-IT1, EPN2-AS1, B9D1, MIR1180, CFL2, AP1G2, JPH4, TRAF4, NEK8, DHRS2, SDF2, SUPT6H, SRP54, HEATR5A,
OR4S2, TMPRSS2, ABCA13, SLC9A7, ZNF674-AS1, UXT, UXT-AS1, CXXC1P1, RGN, RP2, LINC01545, PHF12, SEZ6, OR9G4, OR5AK2, CRYBA1, ARHGAP12, OR8U3, OR8U1, STXBP6, LOC100507205, DDC-AS1, DDC, SLC25A21, OR5T3,
EPN2, BAZ1A, PRORP, PPP2R3C, LINC02915, BOLL, ZEB1-AS1, NUBPL, SLC46A1, POLDIP2, TNFAIP1, MYO18A, TSLIG3B, PIPOX, RASGRP1, LINC02694, SPRED1, JMJD7, PLA2G4B, JMJD7-PLA2G4B, OR4P4, PARD3, ZNF674, SPAG5-AS1, SPAG5,
RSKR, ALDOC, SLC13A2, BLTP2, ZFHX2, THTPA, MIR208B, NGDN, CFP, ELK1, ZNF41, TIMP1, MIR4769, ARAF, JADE3, UBA1, INE1, USP11, CDK16, ZNF157, SNORA11C, RBM10, NDUFB11, OR4C46, OR5AK4P,
MIR4523, NUFIP2, LINC00278, RPS4Y1, ZFY, XGY2, SRY, TAOK1, TMCO5A, PLA2G4D, PLA2G4E, EPC1, GRB10, NABP1, STAT4, OR4A5, KNSTRN, PHGR1, DISP2, CCDC9B, GPR148, AMER3, CFC1, GPR176, ANKRD63,
MIR4310, SRP14, MAPKBP1, EIF2AK4, EHD4, MRPL42P5, RPUSD2, LINC00645, FOXN1, PIGS, UNC119, MIR208A, CAVIN2, PCGEM1, BCL2L2, PPP1R3E, PABPN1, BCL2L2-PABPN1, SLC22A17, IL25, CMTM5, EFS, MYH6, KLHL28, OR4A15,
NOVA1, MIR4307, TOGARAM1, SYN1, IVD, CHST14, BAHD1, LGALS9B, HOMEZ, UBR1, MIR627, CDAN1, TMEM87A, TTBK2, LOC440040, OR5L2, OR5D18, OR5D13, OR5D14, OR5L1, OIP5, OIP5-AS1, CHP1, EXD1, NDUFAF1,
NUSAP1, HAUS2, LRRC57, STAC2, CACNB1, RPL19, PAK6-AS1, BUB1B, PAK6, BMF, ZEB1, TMEFF2, CD101, TTF2, TRIM45, MIR942, VTCN1, MIR924HG, POM121L12, KATNBL1, PLCB2, AIG1, RAB6C, LOC389033, RAB6C-AS1,
TGM5, TGM7, ZSCAN29, EPB42, LCMT2, MAPDA, CCNDBP1, TMEM62, GRAPL, ITPKA, TUBGCP4, TYRO3, LTK, MIR626, OR4C16, MGA, OR4C15, SPTBN5, MYH7, DORIP1, OR4A16, BLOC1S6, CDRT15L2, CORO6, SNAP23,
FOXG1, TRIM51HP, SUGCT, TRIM48, OR8U8, DUOX1, DUOXA1, DUOXA2, TPTE2, EMC7, PGBD4, RTF1, SLC6A10P, EIF3J, EIF3J-DT, VPS39, GANC, CTDSPL2, CAPN3, PLA2G4F, TERB2, LINC01551, GJD2, HS3ST3A1, MIR4510,
OR5T2, OR5J2, DPH6-DT, CD58, MIR147B, SLC30A4, COXFA4L3, HMGN2P46, ERBB2, STARD9, ZNF106, MIR5586, SRP14-DT, TP53BP1, MAN1A2, SHF, CD2, MIR320B1, MYO1B, LPCAT4, NUTM1, EMC4, NOP10, THBS1, SLC12A6,
CSNK1A1P1, FAM135B, ATP1A1, ATP1A1-AS1, CCDC74B, MED15P9, CYP4F30P, RPAP1, FSCB, FLJ44511, PDGFA, FAM27E5, AVEN, KNL1, CHRM5, TMCO5B, COBL, TP53I13, GIT1, ABHD15, ANKRD13B, SLC28A2, ELL3, IGSF3, SERF2,
MIR1282, SERINC4, HYPK, MFAP1, SERF2-C15ORF63, FAR2P2, PATL2, B2M, SPG11, HEY1, LOC442497, FOXL3-OT1, OR5D16, NATD1, TMEM11, MAP1A, FAM20C, NSMCE3, GATM, AFG2B, GOLM2, USP22, RAD51-AS1, TENT5C, PTGFRN,
CCDC144CP, CHRAC1, PDIA3, MAB21L3, SQOR, LOC145845, DENND3, ZNF385B, CCDC144NL, GCHFR, RMDN3, DNAJC17, C15orf62, GOLGA6L7, LOC100289656, PDCD6IPP2, GET4, ADAP1, SUN1, PRKAR1B, DNAAF5, FSIP1, MIR423, MIR3184, NSRP1,
WHAMMP2, MEIS2, ZFYVE19, GOSR1, CPD, OR5AS1, PIN4P1, WDR76, MIR3942, SNX16, PTPN18, CHMP4C, SLC10A5, ZFAND1, IMPA1, TRIM69, IMP4, VMA22, SMPD4, ZNF770, ANP32AP1, MZT2B, AGO2, AQR, TUBA3E,
STMN2, DHRS7B, ACTC1, OR8H3, OR8J3, OR8K5, MIR211, MTMR10, CATSPER2P1, FAN1, CNBD1, RAD51, MED1, FBXL20, EFCAB5, OR5F1, OR7E5P, SLC45A4, KCNK9, TRAPPC9, VGLL2, RFX6, KCNJ12, KCNJ18, MAP2K3,
GPRC6A, KLF13, LOC283710, SPECC1, CCDC32, GREM1, TRIM51, AKAP10, GOLGA8A, CDIN1, KIAA0408, MTCL3, OTUD7A, MIR4522, WSB1, TMIGD1, PPP1R14D, ALDH3A1, CHLSN, INO80, OR10AG1, OR5I1, NUS1, OR5W2, OR8H2,
OR8I2, KRT16P3, FABP5, PMP2, SSH2, MRPS28, FABP12, FABP4, FABP9, TRPM1, ANKAR, DLL4, HERC2P10, FUT8, SLC47A2, ALDH3A2, RNF217-AS1, MIR5708, HDDC2, PPY2P, ROS1, NEMP2, INPP1, CENPW, MFSD6,
GLS, SLC6A4, BLMH, RHOV, AGMO, RSPO3, CYP2W1, COX19, OSGEPL1, ORMDL1, PMS1, RNF146, ECHDC1, AMIGO2, ASNSD1, SLC40A1, ANKRD36B, TJP1, COL22A1, ULK2, FRMD5, PAG1, ENTREP2, TBC1D3P5, TPD52,
SPIN4, POTEF, VPS18, CHAC1, RNF217, GOPC, DCBLD1, MIR5189, ZFPM1, TPD52L1, SLC47A1, SPINT1, HEY2, LOC643623, FMN1, PYY2, NLK, SCG5, BRD7P3, CYBA, IL17C, MVD, ZBTB10, DUOX2, RNF112,
COPS2, NDUFAF4P1, MIR4716, SLC35F1, ZXDB, VTI1B, RDH11, RDH12, ZXDA, HIBCH, RORA, HPVC1, ZNF469, TRMT11, AKAP19, APBA2, SECISBP2L, ABHD12B, PYGL, TMX1, LINC00640, SLC12A1, LOC100287036, WDR75, SDK1,
CTXN2, DPH6, NAB1, MC5R, EAPP, MSTN, CNTNAP5, DMAC2L, CDKL1, MAP4K5, ATL1, PPIP5K1, SAV1, CEP85L, COL3A1, MIR3606, MIR1245A, MIR1245B, SNAI3, SNAI3-AS1, RNF166, ZFYVE26, ARG2, RRAGB, MIR1233-2,
MIR1233-1, MIR4722, CTU2, LINC01446, ZNF704, DUT, FBN1, PABPN1L, TRAPPC2L, NIN, FRMD6-AS2, FRMD6, CDT1, APRT, GALNS, L3HYPDH, GPR135, JKAMP, SLC24A5, MYEF2, LINC02693, UQCRBP1, MIR4526, MIMS1, RNMT,
EID1, CEP152, SHC4, PLN, L2HGDH, NAT8, UBQLN2, DAAM1, VCF2, PAGE5, MTRNR2L10, USP51, FOXR2, MAGEH1, MIR4536-1, PAGE3, MIR5190, PIEZO1, DIRC1, FAAH2, MIR3129, LRFN5, LOC400558, LINC00304, CIDEA,
ACSF3, TRIM9, LINC01278, LDLRAD4-AS1, CYP4F35P, SPATA2L, MARCHF2, HNRNPM, VSTM2A-OT1, VSTM2A, CCDC175, CBFA2T3, MC2R, DHRS7, PCNX4, PPM1A, HERC2, SPATA33, CHMP1A, KLF8, CXADRP3, CDK10, POTEC, PAGE2B, C18orf61,
GALK2, HINT3, CEP76, PTPN2, PSMG2, SLC22A31, CDH15, CEP192, SEH1L, VOPP1, LANCL2, ZNF778, AFG3L2, PRELID3A, TUBB6, TRO, PFKFB1, TFPI, RAD51B, ANKRD20A5P, WHAMMP1, DPEP1, RAB11B, PRAM1, ZNF414,
MIR5009, SNORD68, ACTR3BP5, SPG7, GABRA5, CPNE7, RPL13, MINDY2, SPIRE1, FGF7, RSL24D1, DTWD1, ALAS2, COL5A2, SPACA5, SPIN3, MRC1, TEX9, HSP90AB4P, LINC00999, OCA2, SEC23A, CDK12, RALYL, SLTM,
APEX2, MNS1, VPS9D1-AS1, VPS9D1, NAPG, APCDD1, LGSN, MPPE1, FAR2P1, ZNF280D, FAM227B, CHMP1B, TXNDC2, VAPA, MIR628, URAHP, SPIRE2, GAS8-AS1, PRDM7, DBNDD1, LOC390705, RAB31, PAGE2, MIR1266, GNB5,
MIA2, GEMIN2, LOC100288846, TRAPPC6B, PNN, SPIN2B, PIERCE2, ALDH1A2, CALCRL, RFX7, MIR561, C11ORF48, CSKMT, UQCC3, UBXN1, SNORA57, BCL2L10, RNF111, IMPA2, ZNF519, ZNF276, ANKRD11, AXDND1, HDC, SLC27A2,
CCNB2, LOC145783, POLE2, AQP9, GABRB3, SLC22A6, LRR1, RPS29, AFG3L1P, SOAT1, FBXO33, MAF, LDLRAD4, LINC01588, LINC01599, VCPKMT, SOS2, PPP4R1, ARF6, TWSG1, RALBP1, ATP8B4, PIEZO2, PIGB, NEUROD6,
SPIN2A, DNAAF4, STARD3NL, MYO5C, FANCA, AOAH-IT1, MIR3976HG, MIR3976, NEUROD2, TMEM200C, HERPUD2, LRRN4CL, LYSMD2, SEC61G, CCDC7, INTS5, GANAB, B3GAT3, EEF1G, ROM1, TUT1, MTA2, EML3, TMOD2, TMOD3,
MIR1200, LEO1, MAPK6, GNG3, AOAH, RPL36AL, MGAT2, DNAAF2, SNHG1, CHRM1, SNORD30, SNORD31, SLC3A2, SNORD22, SNORD25, SNORD27, SNORD26, SNORD29, SNORD28, GNAL, NEDD4, SLC22A8, CCPG1, ADAM10, CENPBD1P,
STX5, WDR72, TCF25, MC1R, LRRC30, RAB27A, DRC4, AP4E1, DCAF13P3, GPR141, SFRP4, EPDR1, NME8, ADCYAP1R1, MATCAP2, PPP1R17, ANLN, DYNLRB2, AQP1, LINC00526, LINC00667, AKAIN1, GHRHR, ZBTB14, DNAAF4-CCPG1,
BSCL2, EPB41L3, NDUFV2, SLC22A24, LINC02249, SCG3, DMXL2, LAMA1, ANKRD12, KLHDC1, EEPD1, SEPTIN7, LINC00668, DPY19L2P1, GABPB1-IT1, MIR4712, GABPB1-AS1, GABPB1, POLR2M, PTK2, VPS41, PTP4A1, LOC401324, CFAP144P1, DPY19L1,
NAT8B, ONECUT1, GJD4, PHF3, TUBB3, PYGO1, EGFR-AS1, NEMF, KLHDC2, NXF1, WDR74, ARHGAP11A, CKMT1B, MIR550A2, MIR550B2, LINC00997, ZNRF2P1, ITPRID1, LSM5, NPSR1-AS1, NPSR1, LOC100130673, ARPP19, AVL9, LRRC4C,
CHRNA7, MYO5A, INMT-MINDY4, MINDY4, GLDN, MIR4713, TIPE3, CYP19A1, TCF12, LOC400548, CIBAR2, LINC00311, LOC727710, MIR5093, PPP1R1B, SEPTIN7P9, GULP1, ELMO1, LINC01387, MTRNR2L7, PRTG, MIR4317, ZNF33A, MYZAP, HSD17B2,
GCOM1, LINC00926, LIPC, LOC100129617, TBX20, DPY19L1P1, FZD8, MIR4683, EGFR, TMEM179B, TMEM223, TAF6L, RAB12, MTCL1, MPLKIP, PDE1C, ZNF33BP1, NT5C3A, ZC3H18, SYCE1L, RP9P, POLR2G, UNC13C, AMPH, HSD17B7P2,
ARHGAP28, ZDHHC7, DEF8, CHRFAM7A, MIR3182, CDK13, ZNF248, USP8, POU6F2-AS1, ZNF25, HNRNPUL2, MIR1272, TRPM7, RBPMS2, PIF1, PLEKHO2, SPPL2A, ZNF37A, KBTBD2, SDR42E1, YAE1, LOC646999, RALA, KIAA0513, MPHOSPH6,
CGNL1, C2CD4A, LINC00265, STRC, BMPER, ATOSA, SLC22A25, USP14, THOC1, CBLIF, ISL2, CRISPLD2, GABRG3, LINC00470, HNRNPUL2-BSCL2, MAP1LC3B, IL16, L3MBTL4, C16orf95, FRG1BP, USP50, STARD5, TMC3, IGDCC3, OR4D11,
OR4D9, PDCD7, OR4D10, OAZ2, PCLAF, TRIP4, UBAP1L, CLPX, KBTBD13, SPG21, ANKDD1A, TTC9C, FBXO31, ZNF609, KLHL36, ADCYAP1, MS4A8, GLG1, COTL1, CILP, MIR3156-2, RP9, GABARAPL2, LOC644669, USP10,
SNX29P2, NBDY, ADAT1, TMEM170A, ALMS1P1, HSBP1, LOC100192426, CHST6, RYR3, MIR4720, CLMB, MIR1910, LOC100129055, GINS2, COX4I1, HSDL1, DNAAF1, OR5A2, OR5AN1, GSE1, OSGIN1, MIR4719, FKBP9, C2CD4B, TLNRD1,
MESD, MIR4514, GAN, MRPL16, SLC22A10, TCN1, RIMOC1, FBXO4, MTFMT, RASL12, SLC51B, OR10V2P, PGA3, MS4A2, OOSP2, MS4A3, MS4A15, MS4A10, CREM, ROCK1P1, CFAP161, CTRB2, IGDCC4, OR5A1, THSD4,
METTL4, OR4D6, NDC80, PARP16, MGC15885, MEAK7, MS4A6E, MS4A7, MS4A14, MS4A12, LINC00301, MS4A13, MS4A5, MS4A1, COLEC12, TERF2IP, SCGB1D1, SCGB2A1, KARS1, SLC22A9, KLHDC4, SLC7A5, JPH3, PMFBP1, CA5A,
ARNT2, CENPN, WFDC1, ATMIN, C16orf46, GCSH, LOC91450, SH2D7, MIR3162, SELENOP, TSC22D1-AS1, EMC8, KCNG4, VPS13C, SNORD16, RPL4, SNORD18A, SNORD18C, SNORD18B, ABHD17C, TAF1C, MBTPS1, MPEG1, DTX4, NECAB2,
DLGAP1-AS5, FAM111A, ADAD2, STX3, TMEM138, CYB561A3, TKFC, DDB1, TYRO3P, OR10V1, MIR549A, TYMS, CLUL1, TYMSOS, BANP, OXCT1, IDH3A, FAM111B, INCENP, RAB11A, MIR4311, CCDC152, PGA4, LOC727896, LPIN2,
TMEM109, PRPF19, SLC15A3, CD5, MS4A6A, ZP1, VPS37C, CD6, TMEM132A, CIB2, CCDC86, PTGDR2, NRG4, FBXO22-AS1, LOC645752, CBX3P2, TMEM216, CPSF7, ZFP1, BCO1, GHR, RFWD3, ATP2C2, LDHD, MIR4313,
CIMAP1C, DNM1P35, MLKL, WDR59, NUDT7, FA2H, LGALS12, PLAAT4, ZNRF1, CUL2, COXFA4, MS4A4A, CMC2, SCGB1D2, PLAAT2, MLYCD, LOC145837, MIR629, TLE3, DHX38, MIR190A, ZCCHC14, TBC1D2B, OSBP, PATL1,
LINC00593, TSC22D1, SNAPC5, SCARNA14, PLCG2, TXNL4B, PLAAT5, SLC38A8, NKAIN2

Low copy number (692):
AMPD3, ZNF441, BEX3, BEX4, BEX2, BEX1, SYTL2, TCEAL7, TCEAL5, TCEAL8, NXF3, EAF2, C19orf47, TCEAL9, MKX, PREPL, LOC100129046, FLJ31662, FNBP1L, SNORD21, CNN3, SNORA66, RPL5, DNTTIP2, MIR760,
GCLM, ARHGAP29, F3, ABCD3, TARS1, C1orf146, BTBD8, EPHX4, RPAP2, LOC100131564, NUDT4B, DR1, DIPK1A, TMED5, CCDC18, PTBP2, LOC440600, GLMN, TLCD4, MIR548AD, GFI1, LOC340113, DPYD-AS1, RWDD3, LOC729970,
SLC44A3, HSP90B3P, CDC7, HFM1, MTF2, BLOC1S5-TXNDC5, PCDH11X, LOC284395, NALCN-AS1, BARHL2, SLC35A3, EVI5, NPR3, MIR137, MIR2682, MIR5698, PLPPR4, MIR553, VCAM1, LRRC39, GPR88, LINC01349, RTCA, DBT, PID1,
KCND3, EXTL2, SNX7, ZNF644, RNPC3, SLC71A1, ACTG1P4, AMY2B, MIR137HG, FRRS1, LOC729987, NOMO3, BRDT, TRMT13, DPH5, CDC14A, PLPPR5, SASS6, PSMG1, BRWD1, DNAJA1P5, S1PR1, SLC30A7, SPANXN1, VAV3-AS1,
PRMT6, PALMD, HENMT1, PRPF38B, EEIG2, RBM15, BCL2, STAT1, LOC100129620, MIR4256, CTTNBP2NL, TMEM215, GPSM2, SPATA42, FNDC7, KCNA3, KCNA2, GPR61, MIR197, GNAT2, AMPD2, CYB561D1, SYPL2, ATXN7L2, GNAI3,
SCARNA2, TMEM167B, PSMA5, TAF13, PSRC1, CELSR2, SARS1, MYBPHL, PROK1, LAMTOR5, CYMP, KCNA10, OLFM3, CEPT1, DRAM2, LRIF1, CD53, CIMAP3, WNT2B, TAF1L, SLC16A4, AGL, ST7L, AMIGO1, SORT1,
CFAP276, BCAR3, ELAPOR1, CLYBL, CAMKMT, UBL4B, ALX3, CHI3L2, DENND2D, GSTM3, EPS8L3, GSTM5, SLC6A17, GSTM4, MIR548AL, RAP1A, INKA2-AS1, LOC100129138, C1orf162, WDR77, OVGP1, ATP5PB, LINC01160, FZD4, OR7E2P,
DDX20, STRIP1, NAALAD2, CHORDC1, AHCYL1, CSF1, COL11A1, PRSS23, GRM5-AS1, TRIM77, LOC100506368, STXBP3, HIKESHI, EED, CCDC81, CTSC, PRDM2, PGBP, INKA2, ME3, TRIM64, SLC36A4, MIR4490, FOLH1B, MED17,
VSTM5, HEPHL1, TOPORS, TZMP1, NDUFB6, IZUMO1R, TMEM135, CTNNB1, CLCC1, PICALM, KCNC4, GRHPR, DLG2, MTNR1B, PIWIL4, SNORA40, SNORA32, SNORD5, SNORD6, SCARNA9, MIR1304, SNORA18, SNORA1, SNORA25, TAF1D,
SNORA8, CEP57, FAM76B, ABCA4, ADAMTS12, CCDC82, JRKL, PANX1, MIR1260B, ZNF737, ANKRD49, MRE11, GPR83, CWC15, KDM4D, SRSF8, KDM4E, ALG14, RAB38, RIGI, MIR4492, UPK2, ACO1, RPL23AP64, FOXR1,
IRF8, ARCN1, C11orf97, BKGD, ADORA3, CEP295, DDX6, VPS11, HMBS, H2AX, C2CD2L, DPAGT1, HYOU1, TRIM49C, SLC37A4, TRAPPC4, MIR3656, RPS25, CENATAC, NBPF6, AMOTL1, TYR, TOMM5, ZBTB5, TRMT10B,
EXOSC3, CCDC89, TTC36, TMEM25, UBTFL1, TREH, PHLDB1, CXCR5, BCL9L, NLRX1, NHERF4, ABCG4, HINFP, KCNH8, DEUP1, FBXO10, CHIA, FAT3, CREBZF, TMEM126B, TMEM126A, MPZL2, CD3E, CD3D, CD3G,
UBE4A, ATP5MG, LOC100131626, NOX4, IFT46, FUT4, JRKL-AS1, SESN3, DRC12, POLR1E, MTMR2, MPZL3, SCN4B, SUV39H2, MIR100, MIRLET7A2, WDR47, RPP38-DT, RPP38, PPIAP30, ACBD7, OLAH, DCLRE1C, MEIG1, C1QTNF5,
RNF26, MFRP, THY1, USP2-AS1, LINC01098, USP2, SCN2B, FAM95C, MCAM, IL10RA, MIR4493, CDNF, ENDOD1, SMCO4, VAV3, HSPA8, LOC341056, BSX, CRTAM, CLMP, FXYD6, CHIAP2, RIN3, C1QL3, MINDY3,
NMT2, PRPF18, OPTN, BACE1, BACE1-AS, CEP164, FRMPD1, IGFBPL1, ALDH1B1, SLC25A51, LOC283070, RNF214, NTNG1, OR8D4, OR6X1, OR6T1, OR4D5, CCDC83, FAM201A, OR10S1, HSPA14, JAML, VWA5A, ZCCHC7, DPYD,
OR8G2P, KMT2A, JHY, FXYD2, FXYD6-FXYD2, BLID, MIR125B1, CBL, TMEM225, MIR1265, FAM171A1, MCM10, PHYH, BEND7, SEPHS1, UCMA, OR6M1, TRIM29, DCAF10, OAF, CEP126, ZNF202, ANGPTL5, SEC61A2, DHTKD1,
OR10G4, OR10G9, OR10G7, OR8B8, OR8D2, OR8B3, OR8B2, OR10G8, OR8G1, OR8G5, OR8D1, OR8B4, CFAP300, CHRNA6, THAP1, MIR4469, NUDT5, COMMD7, PANX3, FYRD1, SIAE, OR8B12, OR8A1, TMEM123, TBCEL,
TLCD5, SC5D, APOA4, POTEA, ABCG2, LOC649133, MIR4480, PCSK7, TAGLN, LOC100652768, ANKRD18A, MSANTD4, ROBO4, ARHGAP42, SPA17, HEPN1, HEPACAM, GNG7, UPF2, MIR100HG, MIR3920, MMP8, MMP10, MMP1, MMP20,
RNF170, MMP27, BIRC2, BIRC3, NRGN, ESAM, VSIG2, DKK4, VDAC3, MMP3, WTAPP1, SIK3-IT1, TMPRSS13, KAT6A, POU2F3, ROBO3, AASDHPPT, APOC3, LOC643923, APOA5, ZPR1, ALKBH8, SIDT2, CASP12, CASP4,
CCDC15, FNTA, HOOK3, HGSNAT, SLC35F2, SMIM19, LOC100132078, C11orf87, SLN, MAPRE1, NET1, CALML3, TUBAL3, UCN3, CALML5, CARD16, PRKCQ-AS1, CDC123, PRKCQ, C20orf203, MSANTD2, CHRNB3, MMP12, POLB, TLCD4-RWDD3,
NECTIN1, CELF2-AS2, LINC00710, SFTA1P, TMPRSS4, DDI1, KBTBD3, ACAT1, APOA1, BUD13, ELMOD1, MMP13, DCUN1D5, AKNAD1, TMEM218, POMK, CARD17P, CARD18, AP3M2, POGLUT3, BPIFB2, MIR4491, BPIFA4P, BPIFA2, AKR1C8,
BPIFB6, BPIFB3, PROSER2-AS1, ECHDC3, MMP7, COLCA1, POU2AF3, ANKRD16, IL15RA, POU2AF2, LOC149950, LINC00965, FDX1, CASP1, SLC20A2, RDX, BPIFA1, BPIFB1, KIN, ITIH2, ATP5F1C, ARHGAP20, ZNF826P, GRAMD1B, PAFAH1B2,
MIR486-1, PLAT, NKX6-3, FEZ1, CUL5, MIR34C, MIR34B, HOATZ, LAYN, ATM, DNMT3B, MGAT4C, POU2AF1, NPAT, YAP1, LOC100130964, TECTA, PROSER2, GINS4, GDI2, TASOR2, AKR1C1, FBH1, CASP5, DDX10,
ZC3H12C, ROMO1, NFS1, ITIH5, USP6NL, HYLS1, PUS3, MIR4693, ITGA8, LOC643733, AKR1C2, SNTA1, STT3A, MIR3155B, MIR3155A, PATE4, ACRV1, CHEK1, PATE2, PATE1, PATE3, GATA3-AS1, C11orf65, LOC399715, SUN5,
TAF3, BPIFA3, GRIA4, BPIFB4, GOLGA7, SFMBT2, TEX12, IL18, NKAPD1, PIH1D2, MAML2, CDK5RAP1, RBM39, MIR3167, KIRREL3-AS3, RBM12, C20orf173, MANCR, LINC00705, DDX25, USP17L4, EXPH5, RPUSD4, LOC441454, BTG4,
CRYAB, FDXACB1, C11orf52, DIXDC1, DLAT, HSPB2-C11orf52, HSPB2, USP17L1, RAB39A, PXMP4, ZNF341, SIRAL1, SRPRA, ALG9, FOXRED1, PPP2R1B, RBM17, PITRM1-AS1, EI24, GATA3, PLPP5, STAR, LSM1, BAG4, BCO2,
TIMM8B, PLET1, SDHD, EIF4EBP1, ASH2L, LETM2, SIK3, CPNE1, CHMP4B, IKBKB, CCDC3, AKR1E2, CEP250, PTS, CDON, ERGIC3, CFAP68, SPAG4, GSEC, LINC00900, SLC37A2, C20orf144, ACTL10, E2F1, NECAB3,
TM2D2, HTRA4, TIRAP, MC3R, SIK2, DDHD2, EIF2S2, ADRB3, ST3GAL4, CBFA2T2, GDF5, MIR5699, DIP2C-AS1, ADGRL3, UBASH3B, AKR1C4, IDO1
